Organism: Homo sapiens
Source: ChEA3 tissue library, lymphatic
Content: genes co-expressed with the factor in samples of this tissue

Co-expressed genes (300):
UBE2Z NACC1 TBC1D10B FAM120A XXYLT1 ZFAND3 STK40 DNAJC5 MAFG WDR5 KLF16 AGPAT3 SLC35E1 ZC3H7B PGAP6 SPINDOC LARP1 CCNY SH3GL1 GSK3A ZSWIM6 STRN4 ATG2A LLGL1 UBN1
AP3D1 TSPAN17 ZDHHC5 COLGALT1 IRAK1 AFG2B TRIM65 SAC3D1 MEN1 UBTD1 WIZ MICALL1 HMGA1 SCRIB EID2 SCAF1 LMNB2 PDXP ZDHHC18 ANKRD13B CNOT11 MAPKAP1 PAQR4 ERLIN1 GNAI2
ZNF777 IQSEC2 SMG5 IMPDH1 SPOCD1 WWC3 TP53I3 ARHGAP26 LRFN3 SENP3 MLLT1 ENTREP3 ENC1 CRKL PI4K2A GTF3C4 PRRC2A FOXK1 UCK2 HNRNPUL1 GRIN2D TECPR2 TAF4 ANKRD34A KIAA0930
NOP9 STRN RRP1B HDGF DUSP14 MKNK2 ZXDC ZC3H18 FJX1 ERF ATP13A2 TGFB1 PXDN PLCB3 MCMBP CALM3 TFDP1 KHSRP CAD ANKRD52 B3GALT6 BRPF3 HPSE CERK TOR4A
GCLM DHX33 FOXF2 P3H1 TLNRD1 IPO7 POMT2 TP53I11 PDPN RP11-989E6.13 UPF1 FAM171A1 TEX261 BLTP2 CACTIN RNF10 RETREG2 GIPC1 GALNT10 USP32 STK24 SLC9A1 KXD1 RABL6 YTHDF1
LRRC8A KDELR3 APLP2 FOXO3B SLC49A4 ABCC1 BNC1 NETO2 CACNG6 AC006014.8 TLCD3A STAG3L1 ICMT MAVS RAI1 RP11-177C12.1 SMPD1 CKAP4 GNL1 SUPT6H PARP12 EPHB2 NLN GBX2 EFHD2
ZNF672 HPCAL1 APBA2 TPRG1L TRIM28 CDSN RBM15B CDC25B ABHD16B SLC7A1 IGF2BP2 IRF2BP1 TNIP2 CARM1 SLC36A1 GTPBP2 DYSF HOXD4 LINC02693 PLXND1 PCNX3 DUSP4 ZNF628 NUS1P1 PWWP2A
MYPOP RAVER1 RAI14 HIC2 ATAD3A TESMIN BAG6 BCL9L PACS1 YKT6 PTBP1 ACOT7 MFN2 NMT1 PLEKHA3P1 ABL1 ZNF598 FSCN1 RGS20 TM9SF4 PRR7 ATRN CDC42BPB XPO6 HOXB8
FLOT2 PRSS23 UBQLN4 HTT TAGLN2P1 FBN2 ASXL1 NRGN TTYH3 SYN3 NPLOC4 POLR1A CCNYL1 TCEA1P4 POM121 MCEMP1 RPS2 DNAJC25 ARHGDIA DGKQ SNPH CEP55 PKN1 SOX12 RP11-603B24.2
AC005488.11 CLSTN1 RP11-290L1.4 GNB1 SLC36A4 CTDP1 IPO4 RASIP1 ZNF609 HNRNPA3P4 GSPT1 LIPN RP11-39C10.1 MAP4K4 REPIN1 RP11-104G3.7 SYNJ2 IFFO2 DAG1 RP5-1187M17.10 LRRC47 BCAR1 LRFN4 POPDC3 NTSR1
RP11-386G11.11 NCR3LG1 ZNRF2P1 RPL7P32 SF3A2 SYS1-DBNDD2 DSTYK RP4-778K6.1 PDSS1 GSK3B XXBAC-BPG541D20.6 KDELR1 CIZ1 POLR3G MTND5P24 ZCCHC2 G6PC2 HIRA LARP4B SMCR8 STK11 MXRA5Y WIZP1 PGPEP1L JOSD1
VN1R2 KRT8P48 LRP10 B4GALT5 ATXN7L3 ASPDH NOM1 DVL3 ALKBH5 GPR157 HOXA11 RP11-488C13.1 XXBAC-BCX360G3.2 XXBAC-BPG554J19.2 SEC14L1 EHD2 PSMD4P1 UCHL1 KIF3C TSEN34 RPSAP52 CDK16 ASAP1 RP11-438L7.3 DDAH1

Transcription factor: GATAD2A (GATA zinc finger domain containing 2A)
